Liver Cirrhosis, Alcoholic
Homo sapiens, Harmonizome dataset DisGeNET Gene-Disease Associations

Link: https://www.disgenet.org/browser/0/1/0/C0023891
Set type: disease
Association: gene-disease associations curated from genetic association studies
Measurement: genetic association by data aggregation from genome-wide association and other genetic association studies

Genes (108):
- ACTB (actin beta)
- ALDH2 (aldehyde dehydrogenase 2 family member)
- TGFB1 (transforming growth factor beta 1)
- AKR1A1 (aldo-keto reductase family 1 member A1)
- TM6SF2 (transmembrane 6 superfamily member 2)
- CYP1A1 (cytochrome P450 family 1 subfamily A member 1)
- GDF15 (growth differentiation factor 15)
- MBOAT7 (membrane bound acylglycerophosphatidylinositol O-acyltransferase MBOAT7)
- MAT1A (methionine adenosyltransferase 1A)
- NAT2 (N-acetyltransferase 2)
- GLUL (glutamate-ammonia ligase)
- ADH5 (alcohol dehydrogenase 5 (class III), chi polypeptide)
- HLA-A (major histocompatibility complex, class I, A)
- RARRES2 (retinoic acid receptor responder 2)
- CXCL1 (C-X-C motif chemokine ligand 1)
- SELE (selectin E)
- SERPINB4 (serpin family B member 4)
- GPC3 (glypican 3)
- MPO (myeloperoxidase)
- ACE (angiotensin I converting enzyme)
- SERPINA1 (serpin family A member 1)
- HFE (homeostatic iron regulator)
- AFM (afamin)
- PPP1R16B (protein phosphatase 1 regulatory subunit 16B)
- ADH4 (alcohol dehydrogenase 4 (class II), pi polypeptide)
- ADH1B (alcohol dehydrogenase 1B (class I), beta polypeptide)
- TP53 (tumor protein p53)
- CXCL8 (C-X-C motif chemokine ligand 8)
- MTHFR (methylenetetrahydrofolate reductase)
- NFKB1 (nuclear factor kappa B subunit 1)
- MMP2 (matrix metallopeptidase 2)
- ST8SIA4 (ST8 alpha-N-acetyl-neuraminide alpha-2,8-sialyltransferase 4)
- CTNNB1 (catenin beta 1)
- SERPINB3 (serpin family B member 3)
- IFNG (interferon gamma)
- ARSH (arylsulfatase family member H)
- NOS3 (nitric oxide synthase 3)
- NCAN (neurocan)
- GSTP1 (glutathione S-transferase pi 1)
- CAV1 (caveolin 1)
- RIPK3 (receptor interacting serine/threonine kinase 3)
- PIAS3 (protein inhibitor of activated STAT 3)
- FAS (Fas cell surface death receptor)
- GABRG2 (gamma-aminobutyric acid type A receptor subunit gamma2)
- XRCC1 (X-ray repair cross complementing 1)
- IL1B (interleukin 1 beta)
- ADH1C (alcohol dehydrogenase 1C (class I), gamma polypeptide)
- STAT3 (signal transducer and activator of transcription 3)
- IL2 (interleukin 2)
- IL6 (interleukin 6)
- HLA-B (major histocompatibility complex, class I, B)
- CCL4L2 (C-C motif chemokine ligand 4 like 2)
- IL10 (interleukin 10)
- SUGP1 (SURP and G-patch domain containing 1)
- COL3A1 (collagen type III alpha 1 chain)
- CYP2E1 (cytochrome P450 family 2 subfamily E member 1)
- CEL (carboxyl ester lipase)
- MSC (musculin)
- PLAU (plasminogen activator, urokinase)
- GSTM1 (glutathione S-transferase mu 1)
- SOD2 (superoxide dismutase 2)
- HGF (hepatocyte growth factor)
- ALB (albumin)
- ENG (endoglin)
- TNF (tumor necrosis factor)
- BCL2 (BCL2 apoptosis regulator)
- GABPA (GA binding protein transcription factor subunit alpha)
- GSTT1 (glutathione S-transferase theta 1)
- RASGRF2 (Ras protein specific guanine nucleotide releasing factor 2)
- CCL4 (C-C motif chemokine ligand 4)
- AVP (arginine vasopressin)
- SLC17A5 (solute carrier family 17 member 5)
- VDR (vitamin D receptor)
- SMAD3 (SMAD family member 3)
- CALCOCO2 (calcium binding and coiled-coil domain 2)
- SLC1A2 (solute carrier family 1 member 2)
- CHI3L1 (chitinase 3 like 1)
- MMP13 (matrix metallopeptidase 13)
- PNPLA3 (patatin like domain 3, 1-acylglycerol-3-phosphate O-acyltransferase)
- CSTB (cystatin B)
- CYP2C19 (cytochrome P450 family 2 subfamily C member 19)
- CAT (catalase)
- MDM2 (MDM2 proto-oncogene)
- PPARG (peroxisome proliferator activated receptor gamma)
- GGTLC3 (gamma-glutamyltransferase light chain family member 3)
- NFE2L2 (NFE2 like bZIP transcription factor 2)
- FGF19 (fibroblast growth factor 19)
- CD14 (CD14 molecule)
- TIMP1 (TIMP metallopeptidase inhibitor 1)
- ENHO (energy homeostasis associated)
- RELA (RELA proto-oncogene, NF-kB subunit)
- CTLA4 (cytotoxic T-lymphocyte associated protein 4)
- ARG1 (arginase 1)
- NQO1 (NAD(P)H quinone dehydrogenase 1)
- CYBB (cytochrome b-245 beta chain)
- APOE (apolipoprotein E)
- TLR4 (toll like receptor 4)
- GPX1 (glutathione peroxidase 1)
- TLR2 (toll like receptor 2)
- CYP4A11 (cytochrome P450 family 4 subfamily A member 11)
- GPT (glutamic--pyruvic transaminase)
- INSRR (insulin receptor related receptor)
- SPHK2 (sphingosine kinase 2)
- GRB2 (growth factor receptor bound protein 2)
- LMNA (lamin A/C)
- GGT1 (gamma-glutamyltransferase 1)
- CCL4L1 (C-C motif chemokine ligand 4 like 1)
- IL1RN (interleukin 1 receptor antagonist)
